Organism: Homo sapiens
Source: Enrichr library Rummagene transcription factors
Set type: gene sets mined from supplementary tables of open-access papers
Resource: https://rummagene.com/

Genes (49):
- APOH (apolipoprotein H)
- B9D1 (B9 domain containing 1)
- CXCR6 (C-X-C motif chemokine receptor 6)
- DPY19L2 (dpy-19 like 2)
- DPY19L2P1 (DPY19L2 pseudogene 1)
- DPY19L2P2 (DPY19L2 pseudogene 2)
- EGFL7 (EGF like domain multiple 7)
- EPHX2 (epoxide hydrolase 2)
- FAM167A (family with sequence similarity 167 member A)
- FCRL3 (Fc receptor like 3)
- FCRL5 (Fc receptor like 5)
- FGD3 (FYVE, RhoGEF and PH domain containing 3)
- FREM1 (FRAS1 related extracellular matrix 1)
- GDAP1 (ganglioside induced differentiation associated protein 1)
- GSTM2 (glutathione S-transferase mu 2)
- HSD17B14 (hydroxysteroid 17-beta dehydrogenase 14)
- KCNK16 (potassium two pore domain channel subfamily K member 16)
- KCNT2 (potassium sodium-activated channel subfamily T member 2)
- KLHL6 (kelch like family member 6)
- LRRC37A (leucine rich repeat containing 37A)
- LRRC37A2 (leucine rich repeat containing 37 member A2)
- LRRC37A3 (leucine rich repeat containing 37 member A3)
- LRRC37B (leucine rich repeat containing 37B)
- MAN1A1 (mannosidase alpha class 1A member 1)
- MPP1 (MAGUK p55 scaffold protein 1)
- MYRIP (myosin VIIA and Rab interacting protein)
- NAPB (NSF attachment protein beta)
- NKX6-1 (NK6 homeobox 1)
- NME5 (NME/NM23 family member 5)
- OGN (osteoglycin)
- OLFM1 (olfactomedin 1)
- PDE1C (phosphodiesterase 1C)
- PDE4B (phosphodiesterase 4B)
- PIK3R5 (phosphoinositide-3-kinase regulatory subunit 5)
- PPP1R3F (protein phosphatase 1 regulatory subunit 3F)
- PRIMA1 (proline rich membrane anchor 1)
- PTPRC (protein tyrosine phosphatase receptor type C)
- ROBO4 (roundabout guidance receptor 4)
- SLC16A12 (solute carrier family 16 member 12)
- SOX17 (SRY-box transcription factor 17)
- TAGAP (T cell activation RhoGTPase activating protein)
- TEK (TEK receptor tyrosine kinase)
- TMED8 (transmembrane p24 trafficking protein family member 8)
- TNXA (tenascin XA (pseudogene))
- TNXB (tenascin XB)
- TRAM1L1 (translocation associated membrane protein 1 like 1)
- TRO (trophinin)
- WAS (WASP actin nucleation promoting factor)
- ZDHHC15 (zDHHC palmitoyltransferase 15)

Set: PMC9710014-12876 2022 2535 MOESM2 ESM.pdf-40-ZFP82 ZFP82
Study: PMC9710014
